Organism: Caenorhabditis elegans
Source: Gene Ontology annotations
Aspect: molecular function
Evidence codes: IDA direct assay; NAS non-traceable author statement

Genes annotated directly (2):
- hpo-27 (Maestro heat-like repeat-containing protein family member 1 homolog): enables, IDA (part of lysosome fission; occurs in lysosomal membrane) PMID:38538795
- nlp-29 (QWGYGGY-amide): enables, NAS (occurs in extracellular region) PMID:40226512

GO term: membrane destabilizing activity
Binding to a membrane and increasing its permeability. This may lead to cell membrane lysis and cell content release.
Identifier: GO:0140912
Parent terms: is a molecular_function
